# Acute Myeloid Leukemia (AML-M2)

Organism: Homo sapiens
Source: Enrichr library DisGeNET
Set type: genes associated with a disease
Resource: https://www.disgenet.org

Genes (120):
- CDK6 (cyclin dependent kinase 6)
- TP53 (tumor protein p53)
- CTNNA1 (catenin alpha 1)
- GAS2L1 (growth arrest specific 2 like 1)
- FLT3 (fms related receptor tyrosine kinase 3)
- FXYD6 (FXYD domain containing ion transport regulator 6)
- CTSH (cathepsin H)
- CST3 (cystatin C)
- DNMT3A (DNA methyltransferase 3 alpha)
- LYL1 (LYL1 basic helix-loop-helix family member)
- CASP7 (caspase 7)
- NCAM1 (neural cell adhesion molecule 1)
- NPM1 (nucleophosmin 1)
- LPAR1 (lysophosphatidic acid receptor 1)
- KMT2A (lysine methyltransferase 2A)
- SVIL (supervillin)
- ADCY7 (adenylate cyclase 7)
- ANXA4 (annexin A4)
- HSPB1 (heat shock protein family B (small) member 1)
- TUBB2A (tubulin beta 2A class IIa)
- VOPP1 (VOPP1 WW domain binding protein)
- CEBPD (CCAAT enhancer binding protein delta)
- SPI1 (Spi-1 proto-oncogene)
- SPRY4 (sprouty RTK signaling antagonist 4)
- CCND2 (cyclin D2)
- CSF1R (colony stimulating factor 1 receptor)
- EHMT2 (euchromatic histone lysine methyltransferase 2)
- JAK2 (Janus kinase 2)
- ERG (ETS transcription factor ERG)
- HOXA9 (homeobox A9)
- PIM2 (Pim-2 proto-oncogene, serine/threonine kinase)
- CAPN2 (calpain 2)
- MPO (myeloperoxidase)
- MX1 (MX dynamin like GTPase 1)
- NUP98 (nucleoporin 98 and 96 precursor)
- CTSZ (cathepsin Z)
- OPRK1 (opioid receptor kappa 1)
- CNR2 (cannabinoid receptor 2)
- MIR181A1HG (MIR181A1 host gene)
- CHMP5 (charged multivesicular body protein 5)
- KIT (KIT proto-oncogene, receptor tyrosine kinase)
- EIF4EBP1 (eukaryotic translation initiation factor 4E binding protein 1)
- NF1 (neurofibromin 1)
- H1-0 (H1.0 linker histone)
- ANXA2 (annexin A2)
- PSIP1 (PC4 and SRSF1 interacting protein 1)
- RET (ret proto-oncogene)
- ABCB1 (ATP binding cassette subfamily B member 1)
- PTPN11 (protein tyrosine phosphatase non-receptor type 11)
- ENO2 (enolase 2)
- RARA (retinoic acid receptor alpha)
- TCEA2 (transcription elongation factor A2)
- DHX15 (DEAH-box helicase 15)
- FOXO1 (forkhead box O1)
- MET (MET proto-oncogene, receptor tyrosine kinase)
- CAPG (capping actin protein, gelsolin like)
- H1-2 (H1.2 linker histone, cluster member)
- TSC2 (TSC complex subunit 2)
- MYH11 (myosin heavy chain 11)
- CD44 (CD44 molecule (IN blood group))
- TNFSF10 (TNF superfamily member 10)
- PXDN (peroxidasin)
- FAS (Fas cell surface death receptor)
- RUNX1 (RUNX family transcription factor 1)
- GTF2I (general transcription factor IIi)
- CD9 (CD9 molecule)
- ANXA5 (annexin A5)
- RGS2 (regulator of G protein signaling 2)
- SGK1 (serum/glucocorticoid regulated kinase 1)
- IDH1 (isocitrate dehydrogenase (NADP(+)) 1)
- S100A10 (S100 calcium binding protein A10)
- WT1 (WT1 transcription factor)
- KMT2C (lysine methyltransferase 2C)
- EHD3 (EH domain containing 3)
- ANPEP (alanyl aminopeptidase, membrane)
- VSIG4 (V-set and immunoglobulin domain containing 4)
- DAPK1 (death associated protein kinase 1)
- CSF2 (colony stimulating factor 2)
- SPARC (secreted protein acidic and cysteine rich)
- BCL2 (BCL2 apoptosis regulator)
- IDH2 (isocitrate dehydrogenase (NADP(+)) 2)
- AGRN (agrin)
- HGF (hepatocyte growth factor)
- GATA2 (GATA binding protein 2)
- S100A8 (S100 calcium binding protein A8)
- PDE4B (phosphodiesterase 4B)
- RASGRP1 (RAS guanyl releasing protein 1)
- MYC (MYC proto-oncogene, bHLH transcription factor)
- BAALC (BAALC binder of MAP3K1 and KLF4)
- RUNX3 (RUNX family transcription factor 3)
- SEPTIN9
- GFI1 (growth factor independent 1 transcriptional repressor)
- NRAS (NRAS proto-oncogene, GTPase)
- AQP9 (aquaporin 9)
- ENAH (ENAH actin regulator)
- CEBPA (CCAAT enhancer binding protein alpha)
- ID2 (inhibitor of DNA binding 2)
- CD33 (CD33 molecule)
- BACH2 (BACH transcriptional regulator 2)
- TRH (thyrotropin releasing hormone)
- STAT3 (signal transducer and activator of transcription 3)
- SYNGR1 (synaptogyrin 1)
- RUNX1T1 (RUNX1 partner transcriptional co-repressor 1)
- MN1 (MN1 proto-oncogene, transcriptional regulator)
- MIR378A (microRNA 378a)
- POU4F1 (POU class 4 homeobox 1)
- FHL2 (four and a half LIM domains 2)
- MYBL1 (MYB proto-oncogene like 1)
- TRIO (trio Rho guanine nucleotide exchange factor)
- CSF3 (colony stimulating factor 3)
- KRAS (KRas proto-oncogene, GTPase)
- ASXL2 (ASXL transcriptional regulator 2)
- ASMTL (acetylserotonin O-methyltransferase like)
- ANXA6 (annexin A6)
- SEPTIN6
- DLEU2 (deleted in lymphocytic leukemia 2)
- ZBTB7A (zinc finger and BTB domain containing 7A)
- ATP1B1 (ATPase Na+/K+ transporting subunit beta 1)
- CBFB (core-binding factor subunit beta)
- IFI30 (IFI30 lysosomal thiol reductase)
